GO term: dimethylarginine transmembrane transporter activity
Species: Macaca mulatta
Database: Gene Ontology annotations
Description: Enables the transfer of dimethylarginine from one side of a membrane to the other.
Identifier: GO:7770027
Parent terms: is a transmembrane transporter activity
Aspect: molecular function
Evidence codes: IEA electronic annotation

Genes annotated directly (1):
- SLC25A45 (solute carrier family 25 member 45): enables, IEA
